Organism: Danio rerio
Source: ZFIN single-gene phenotypes, by affected structure or process
Aspect: zebrafish anatomy

Genes whose perturbation gives this phenotype (8):
- arnt2 (aryl hydrocarbon receptor nuclear translocator 2): (glial cell (sensu Vertebrata) increased size) arnt2<hi1715Tg/hi1715Tg> (AB/TU) ZDB-PUB-100910-14; (glial cell (sensu Vertebrata) amount) arnt2<hi1715Tg/hi1715Tg> (AB/TU) ZDB-PUB-100910-14
- dharma (dharma): (ventral-most region hypoplastic) dharma<m168/m168> (AB) ZDB-PUB-970210-6
- esco2 (establishment of sister chromatid cohesion N-acetyltransferase 2): (glial cell (sensu Vertebrata) increased size) esco2<hi2865Tg/hi2865Tg> (AB/TU) ZDB-PUB-100910-14
- gdf3 (growth differentiation factor 3): (absent) gdf3<zy51/zy51> (AB) ZDB-PUB-171117-6; (absent) gdf3<zy52/zy52> (AB) ZDB-PUB-171117-6
- kif11 (kinesin family member 11): (glial cell (sensu Vertebrata) increased size) kif11<hi3112aTg/hi3112aTg> (AB/TU) ZDB-PUB-100910-14
- noto (notochord homeobox): (patchy) noto<n1/n1> (AB) ZDB-PUB-961014-389
- rfx4 (regulatory factor X, 4): (decreased amount) rfx4<uw8013/uw8013> ZDB-PUB-171216-6
- wnt5b (wingless-type MMTV integration site family, member 5b): (glial cell (sensu Vertebrata) increased size) wnt5b<hi2735bTg/hi2735bTg> (AB/TU) ZDB-PUB-100910-14

Phenotype: floor plate spinal cord region
Floor plate that is part of the spinal cord.
Identifier: ZFA:0000890
Synonyms: floorplate spinal cord
Parent terms: is a anatomical entity; is a multi-tissue structure; part of floor plate; part of spinal cord
